MRPL57 (Homo sapiens): relations recorded in curated interaction databases

MRPL57 interacts with ABCC2 (BioGRID) [PMID 22939629]; ABT1 (BioGRID) [PMID 33961781]; AGR2 (BioGRID) [PMID 30575818]; ARGLU1 (IntAct) [PMID 30698747]; ATAD3A (IntAct) [PMID 22453275]; AURKAIP1 (IntAct) [PMID 32737313]; CHCHD1 (IntAct) [PMID 32737313]; CIDEB (IntAct/BioGRID) [PMID 32296183]; CREB3 (BioGRID) [PMID 21516116]; DAP3 (IntAct) [PMID 32737313]; DDX28 (BioGRID) [PMID 22939629]; DDX39A (BioGRID) [PMID 32393512]; E2F3 (IntAct) [PMID 22157815]; EPB41 (IntAct) [PMID 17353931]; EWSR1 (BioGRID) [PMID 22939629]; FAHD1 (BioGRID) [PMID 33961781]; FAM120A (BioGRID) [PMID 33961781]; FBXW11 (IntAct/BioGRID) [PMID 28514442, 33961781]; FMC1 (BioGRID) [PMID 27499296]; FTL (BioGRID) [PMID 33961781]; GADD45GIP1 (IntAct/BioGRID) [PMID 25278503, 28892042, 32737313, 33961781]; GATD3 (BioGRID) [PMID 32877691]; GFM1 (IntAct/BioGRID) [PMID 32737313, 32877691]; GLI4 (BioGRID) [PMID 33961781]; GNL3 (BioGRID) [PMID 33961781].
MRPL57 interacts with H1-7 (BioGRID) [PMID 33961781]; H2AC4 (BioGRID) [PMID 33961781]; H2AC8 (BioGRID) [PMID 33961781]; HNF4A (BIND) [PMID 14988562]; HNRNPA1 (IntAct/BioGRID) [PMID 26186194, 28514442, 33961781]; HNRNPU (BioGRID) [PMID 33961781]; KBTBD7 (IntAct/BioGRID) [PMID 28514442, 33961781]; LEUTX (IntAct/BioGRID) [PMID 32296183]; LIN28A (BioGRID) [PMID 33961781]; LIN28B (BioGRID) [PMID 33961781]; MALSU1 (IntAct/BioGRID) [PMID 28892042, 33961781]; MDH2 (BioGRID) [PMID 32877691]; METTL17 (BioGRID) [PMID 32877691]; MIEF1 (IntAct) [PMID 28892042]; MRPL1 (IntAct/BioGRID) [PMID 26496610]; MRPL10 (IntAct/BioGRID) [PMID 25278503, 28514442, 28892042, 32737313, 33961781]; MRPL11 (IntAct) [PMID 25278503, 28892042, 32737313]; MRPL12 (IntAct/BioGRID) [PMID 28514442, 32737313, 33961781]; MRPL13 (IntAct/BioGRID) [PMID 25278503, 28892042, 32737313, 33961781]; MRPL14 (IntAct) [PMID 25278503, 28892042, 32737313]; MRPL15 (IntAct/BioGRID) [PMID 22939629, 25278503, 28892042, 32737313]; MRPL16 (IntAct) [PMID 25278503, 28892042, 32737313]; MRPL17 (IntAct) [PMID 25278503, 28892042, 32737313]; MRPL18 (IntAct/BioGRID) [PMID 25278503, 28892042, 33961781]; MRPL19 (IntAct/BioGRID) [PMID 22939629, 25278503, 28892042, 32737313].
MRPL57 interacts with MRPL2 (IntAct/BioGRID) [PMID 25278503, 28892042, 32737313, 33961781]; MRPL20 (IntAct) [PMID 25278503, 28892042, 32737313]; MRPL21 (IntAct) [PMID 25278503, 28892042, 32737313]; MRPL22 (IntAct) [PMID 25278503, 28892042]; MRPL23 (IntAct/BioGRID) [PMID 25278503, 28892042, 32737313, 33961781]; MRPL24 (IntAct) [PMID 25278503, 28892042, 32737313]; MRPL27 (IntAct/BioGRID) [PMID 25278503, 28892042, 32737313, 33961781]; MRPL28 (IntAct/BioGRID) [PMID 25278503, 26186194, 28514442, 28892042, 32737313, 33961781]; MRPL3 (IntAct) [PMID 25278503, 28892042, 32737313]; MRPL30 (IntAct/BioGRID) [PMID 25278503, 28892042, 32737313, 33961781]; MRPL32 (IntAct/BioGRID) [PMID 22939629, 25278503, 28892042, 32737313]; MRPL33 (IntAct) [PMID 25278503, 28892042, 32737313]; MRPL34 (IntAct) [PMID 25278503, 28892042, 32737313]; MRPL35 (IntAct) [PMID 25278503, 28892042, 32737313]; MRPL36 (IntAct) [PMID 25278503, 28892042, 32737313]; MRPL37 (IntAct/BioGRID) [PMID 25278503, 28892042, 32737313, 33961781]; MRPL38 (IntAct/BioGRID) [PMID 22939629, 25278503, 28892042, 32737313]; MRPL39 (IntAct/BioGRID) [PMID 25278503, 26186194, 28514442, 28892042, 32737313, 33961781]; MRPL4 (IntAct/BioGRID) [PMID 25278503, 26186194, 28514442, 28892042, 32737313, 33961781]; MRPL40 (IntAct) [PMID 25278503, 28892042, 32737313]; MRPL41 (IntAct/BioGRID) [PMID 25278503, 28514442, 28892042, 32737313, 33961781]; MRPL42 (IntAct/BioGRID) [PMID 25278503, 28514442, 28892042, 32737313, 33961781]; MRPL43 (IntAct) [PMID 25278503, 28892042, 32737313]; MRPL44 (IntAct) [PMID 25278503, 28892042, 32737313]; MRPL45 (IntAct) [PMID 25278503, 28892042, 32737313].
MRPL57 interacts with MRPL46 (IntAct/BioGRID) [PMID 25278503, 28892042, 32737313, 33961781]; MRPL47 (IntAct/BioGRID) [PMID 25278503, 26186194, 28514442, 28892042, 32737313, 33961781]; MRPL48 (IntAct) [PMID 25278503, 28892042, 32737313]; MRPL49 (IntAct) [PMID 25278503, 28892042, 32737313]; MRPL50 (IntAct/BioGRID) [PMID 22939629, 25278503, 28514442, 28892042, 32737313, 33961781]; MRPL51 (IntAct/BioGRID) [PMID 25278503, 28892042, 32737313, 33961781]; MRPL52 (IntAct/BioGRID) [PMID 25278503, 28892042, 33961781]; MRPL53 (IntAct/BioGRID) [PMID 25278503, 28892042, 32737313, 33961781]; MRPL54 (IntAct) [PMID 28892042, 32737313]; MRPL55 (IntAct) [PMID 28892042, 32737313]; MRPL58 (IntAct) [PMID 25278503, 28892042, 32737313]; MRPL9 (IntAct) [PMID 25278503, 28892042, 32737313]; MRPS10 (IntAct) [PMID 32737313]; MRPS11 (IntAct) [PMID 32737313]; MRPS12 (IntAct) [PMID 32737313]; MRPS14 (IntAct) [PMID 32737313]; MRPS15 (IntAct) [PMID 32737313]; MRPS16 (IntAct) [PMID 32737313]; MRPS17 (IntAct) [PMID 32737313]; MRPS18A (IntAct/BioGRID) [PMID 25278503, 28892042, 32737313, 33961781]; MRPS18B (IntAct) [PMID 32737313]; MRPS18C (IntAct) [PMID 32737313]; MRPS2 (IntAct) [PMID 32737313]; MRPS21 (IntAct) [PMID 32737313]; MRPS22 (IntAct) [PMID 32737313].
MRPL57 interacts with MRPS23 (IntAct) [PMID 32737313]; MRPS24 (IntAct) [PMID 32737313]; MRPS25 (IntAct) [PMID 32737313]; MRPS26 (IntAct) [PMID 32737313]; MRPS27 (IntAct) [PMID 32737313]; MRPS28 (IntAct) [PMID 32737313]; MRPS30 (IntAct/BioGRID) [PMID 25278503, 26186194, 28514442, 28892042, 32737313, 33961781]; MRPS31 (IntAct) [PMID 32737313]; MRPS33 (IntAct) [PMID 32737313]; MRPS34 (IntAct) [PMID 32737313]; MRPS35 (IntAct) [PMID 32737313]; MRPS5 (IntAct) [PMID 32737313]; MRPS6 (IntAct) [PMID 32737313]; MRPS7 (IntAct) [PMID 32737313]; MRPS9 (IntAct) [PMID 32737313]; MTIF2 (BioGRID) [PMID 32877691]; MTRES1 (BioGRID) [PMID 32877691]; MTRFR (BioGRID) [PMID 32877691]; MYC (BioGRID) [PMID 35013218]; MYCN (BioGRID) [PMID 35013218]; MYLK (BioGRID) [PMID 36736316]; NDUFAB1 (IntAct) [PMID 28892042]; NGRN (BioGRID) [PMID 32877691]; PLP2 (BioGRID) [PMID 22939629]; PMPCB (BioGRID) [PMID 32877691].
MRPL57 interacts with PRR3 (BioGRID) [PMID 33961781]; PRSS55 (BioGRID) [PMID 26496610]; PTCD3 (IntAct) [PMID 32737313]; RBMS2 (BioGRID) [PMID 33961781]; RHOG (BioGRID) [PMID 31871319]; RPL10 (BioGRID) [PMID 33961781]; RPL13A (BioGRID) [PMID 33961781]; RPL17 (BioGRID) [PMID 33961781]; RPL19 (BioGRID) [PMID 33961781]; RPL23A (BioGRID) [PMID 33961781]; RPL37 (BioGRID) [PMID 33961781]; RPL7A (BioGRID) [PMID 33961781]; RPS6 (BioGRID) [PMID 33961781]; RPS8 (IntAct/BioGRID) [PMID 28514442, 33961781]; SRSF3 (BioGRID) [PMID 33961781]; TRUB2 (BioGRID) [PMID 32877691]; VAV1 (IntAct/BioGRID) [PMID 31980649]; VWA8 (BioGRID) [PMID 32877691]; XPNPEP3 (BioGRID) [PMID 27499296]; YBX1 (BioGRID) [PMID 33961781]; YBX2 (BioGRID) [PMID 33961781]; ZC3H3 (BioGRID) [PMID 33961781]; ZNF574 (BioGRID) [PMID 33961781]; ZRANB1 (BioGRID) [PMID 35944360].
MRPL57 is in a complex with GADD45GIP1 (IntAct) [PMID 14681455, 25838379, 26789594, 27023846]; MRPL1 (IntAct) [PMID 14681455, 25838379, 26789594, 27023846]; MRPL10 (IntAct) [PMID 14681455, 25838379, 26789594, 27023846]; MRPL11 (IntAct) [PMID 14681455, 25838379, 26789594, 27023846]; MRPL12 (IntAct) [PMID 14681455, 25838379, 26789594, 27023846]; MRPL13 (IntAct) [PMID 14681455, 25838379, 26789594, 27023846]; MRPL14 (IntAct) [PMID 14681455, 25838379, 26789594, 27023846]; MRPL15 (IntAct) [PMID 14681455, 25838379, 26789594, 27023846]; MRPL16 (IntAct) [PMID 14681455, 25838379, 26789594, 27023846]; MRPL17 (IntAct) [PMID 14681455, 25838379, 26789594, 27023846]; MRPL18 (IntAct) [PMID 14681455, 25838379, 26789594, 27023846]; MRPL19 (IntAct) [PMID 14681455, 25838379, 26789594, 27023846]; MRPL2 (IntAct) [PMID 14681455, 25838379, 26789594, 27023846]; MRPL20 (IntAct) [PMID 14681455, 25838379, 26789594, 27023846]; MRPL21 (IntAct) [PMID 14681455, 25838379, 26789594, 27023846]; MRPL22 (IntAct) [PMID 14681455, 25838379, 26789594, 27023846]; MRPL23 (IntAct) [PMID 14681455, 25838379, 26789594, 27023846]; MRPL24 (IntAct) [PMID 14681455, 25838379, 26789594, 27023846]; MRPL27 (IntAct) [PMID 14681455, 25838379, 26789594, 27023846]; MRPL28 (IntAct) [PMID 14681455, 25838379, 26789594, 27023846]; MRPL3 (IntAct) [PMID 14681455, 25838379, 26789594, 27023846]; MRPL30 (IntAct) [PMID 14681455, 25838379, 26789594, 27023846]; MRPL32 (IntAct) [PMID 14681455, 25838379, 26789594, 27023846]; MRPL33 (IntAct) [PMID 14681455, 25838379, 26789594, 27023846]; MRPL34 (IntAct) [PMID 14681455, 25838379, 26789594, 27023846].
MRPL57 is in a complex with MRPL35 (IntAct) [PMID 14681455, 25838379, 26789594, 27023846]; MRPL36 (IntAct) [PMID 14681455, 25838379, 26789594, 27023846]; MRPL37 (IntAct) [PMID 14681455, 25838379, 26789594, 27023846]; MRPL38 (IntAct) [PMID 14681455, 25838379, 26789594, 27023846]; MRPL39 (IntAct) [PMID 14681455, 25838379, 26789594, 27023846]; MRPL4 (IntAct) [PMID 14681455, 25838379, 26789594, 27023846]; MRPL40 (IntAct) [PMID 14681455, 25838379, 26789594, 27023846]; MRPL41 (IntAct) [PMID 14681455, 25838379, 26789594, 27023846]; MRPL42 (IntAct) [PMID 14681455, 25838379, 26789594, 27023846]; MRPL43 (IntAct) [PMID 14681455, 25838379, 26789594, 27023846]; MRPL44 (IntAct) [PMID 14681455, 25838379, 26789594, 27023846]; MRPL45 (IntAct) [PMID 14681455, 25838379, 26789594, 27023846]; MRPL46 (IntAct) [PMID 14681455, 25838379, 26789594, 27023846]; MRPL47 (IntAct) [PMID 14681455, 25838379, 26789594, 27023846]; MRPL48 (IntAct) [PMID 14681455, 25838379, 26789594, 27023846]; MRPL49 (IntAct) [PMID 14681455, 25838379, 26789594, 27023846]; MRPL50 (IntAct) [PMID 14681455, 25838379, 26789594, 27023846]; MRPL51 (IntAct) [PMID 14681455, 25838379, 26789594, 27023846]; MRPL52 (IntAct) [PMID 14681455, 25838379, 26789594, 27023846]; MRPL53 (IntAct) [PMID 14681455, 25838379, 26789594, 27023846]; MRPL54 (IntAct) [PMID 14681455, 25838379, 26789594, 27023846]; MRPL55 (IntAct) [PMID 14681455, 25838379, 26789594, 27023846]; MRPL58 (IntAct) [PMID 14681455, 25838379, 26789594, 27023846]; MRPL9 (IntAct) [PMID 14681455, 25838379, 26789594, 27023846]; MRPS18A (IntAct) [PMID 14681455, 25838379, 26789594, 27023846].
MRPL57 is in a complex with MRPS30 (IntAct) [PMID 14681455, 25838379, 26789594, 27023846].